Organism: Mus musculus
Source: MSigDB 2026.2.Mm, BioCarta pathways

Members (6):
- Cdk1 (cyclin dependent kinase 1)
- Hras (Hras proto-oncogene, GTPase)
- Khdrbs1 (KH domain containing, RNA binding, signal transduction associated 1)
- Mapk1 (mitogen-activated protein kinase 1)
- Mapk3 (mitogen-activated protein kinase 3)
- Rasa1 (RAS p21 protein activator 1)

Set: BIOCARTA_SAM68_PATHWAY
Regulation of Splicing through Sam68
